microRNA set: ATXN10
Species: Homo sapiens
Database: miEAA, NPInter mature

microRNAs (15):
hsa-miR-10b-3p, hsa-miR-186-3p, hsa-miR-21-3p, hsa-miR-23b-3p, hsa-miR-297, hsa-miR-3149, hsa-miR-494-3p, hsa-miR-518a-3p, hsa-miR-527, hsa-miR-548c-3p, hsa-miR-567, hsa-miR-582-3p, hsa-miR-590-3p, hsa-miR-618, hsa-miR-935
